Organism: Mus musculus
Source: miEAA, miRWalk GO mature

microRNAs (8):
- mmu-let-7b-5p
- mmu-miR-106a-5p
- mmu-miR-106b-5p
- mmu-miR-122-5p
- mmu-miR-124-3p
- mmu-miR-17-5p
- mmu-miR-20a-5p
- mmu-miR-93-5p

microRNA set: GO0032870 cellular response to hormone stimulus
